microRNA set: CENPL
Species: Homo sapiens
Database: miEAA, NPInter mature

microRNAs (31):
- hsa-miR-1298-5p
- hsa-miR-130a-3p
- hsa-miR-142-3p
- hsa-miR-151a-3p
- hsa-miR-204-3p
- hsa-miR-211-3p
- hsa-miR-299-3p
- hsa-miR-302a-3p
- hsa-miR-302b-3p
- hsa-miR-302d-3p
- hsa-miR-340-5p
- hsa-miR-365a-3p
- hsa-miR-365b-3p
- hsa-miR-378a-5p
- hsa-miR-378b
- hsa-miR-378c
- hsa-miR-378d
- hsa-miR-378e
- hsa-miR-378f
- hsa-miR-378h
- hsa-miR-378i
- hsa-miR-382-5p
- hsa-miR-422a
- hsa-miR-4295
- hsa-miR-452-3p
- hsa-miR-4676-3p
- hsa-miR-5590-3p
- hsa-miR-613
- hsa-miR-6866-3p
- hsa-miR-877-3p
- hsa-miR-892c-3p
